Organism: Caenorhabditis elegans
Source: Alliance of Genome Resources disease annotations
Evidence codes: IEA electronic annotation

Associated genes (1):
- let-23 (Receptor tyrosine-protein kinase let-23;receptor protein-tyrosine kinase): marker via orthology, IEA based on ERBB2 (Hsa)

Disease: HELLP syndrome
A severe pre-eclampsia characterized by hemolysis, elevated liver enzyme and low platelet count.
Identifier: DOID:13133
Synonyms: hemolysis, elevated liver enzymes, lowered platelets
Parent terms: is a severe pre-eclampsia; is a syndrome
